# ciliary neurotrophic factor-mediated signaling pathway

Organism: Macaca mulatta
Source: Gene Ontology annotations
Aspect: biological process
Evidence codes: IBA biological aspect of ancestor; IEA electronic annotation

The series of molecular signals initiated by the binding of a ciliary neurotrophic factor (CNTF) to its receptor on the surface of a target cell, and ending with the regulation of a downstream cellular process, e.g. transcription.

Genes annotated directly (3):
- CNTFR (ciliary neurotrophic factor receptor): involved in, IEA; IBA
- JAK1 (Janus kinase 1): involved in, IBA; IEA
- JAK2 (Janus kinase 2): involved in, IBA; IEA

Genes annotated directly: involved in, IEA (5):
- IL6ST (interleukin 6 cytokine family signal transducer)
- STAT3 (signal transducer and activator of transcription 3)
- CNTF (ciliary neurotrophic factor)
- LIFR (LIF receptor subunit alpha)
- IL6R (interleukin 6 receptor)

Identifier: GO:0070120
Synonyms: ciliary neurotrophic factor-mediated signalling pathway; CNTF-mediated signaling pathway
Parent terms: is a cytokine-mediated signaling pathway
